Organism: Mus musculus
Source: miEAA, GO Annotations indirect mature

microRNAs (1):
- mmu-miR-34a-5p

microRNA set: detection of lipoteichoic acid (GO:0070392)
